Gene set: mier1
Organism: Homo sapiens
Source: Harmonizome dataset GeneRIF Biological Term Annotations
Set type: biological term
Association: gene-biological term associations from literature-supported statements describing functions of genes
Measurement: association by literature curation
mesoderm induction early response 1, transcriptional regulator. This gene encodes a protein that was first identified in Xenopus laevis by its role in a mesoderm induction early response (MIER). The encoded protein functions as a transcriptional regulator. Alternatively spliced transcript variants encode multiple isoforms, some of which lack a C-terminal nuclear localization signal. [provided by RefSeq, May 2013] (NCBI Entrez Gene Database, 57708)

Genes (2):
HDAC1, MIER1
